microRNA set: Orphan GPCRs
Species: Mus musculus
Database: miEAA, miRPathDB WikiPathways mature

microRNAs (3):
- mmu-miR-1897-3p
- mmu-miR-191-5p
- mmu-miR-3076-3p
